Set: hsa-miR-1269b
Species: Homo sapiens
Database: Harmonizome dataset TargetScan Predicted Conserved microRNA Targets
Link: http://www.targetscan.org/cgi-bin/targetscan/vert_70/targetscan.cgi?mirg=hsa-miR-1269b
Set type: microRNA
Association: target gene-microRNA associations predicted using conserved miRNA seed sequences
Measurement: association by computational motif search

Genes (121):
- MXRA7 (matrix remodeling associated 7)
- INTS6 (integrator complex subunit 6)
- PPP1R2 (protein phosphatase 1 regulatory inhibitor subunit 2)
- FBXO11 (F-box protein 11)
- YTHDC1 (YTH N6-methyladenosine RNA binding protein C1)
- MIX23 (mitochondrial matrix import factor 23)
- USP9X (ubiquitin specific peptidase 9 X-linked)
- BMPER (BMP binding endothelial regulator)
- BHLHE22 (basic helix-loop-helix family member e22)
- TRAF3 (TNF receptor associated factor 3)
- FOXO1 (forkhead box O1)
- AGAP1 (ArfGAP with GTPase domain, ankyrin repeat and PH domain 1)
- GGT5 (gamma-glutamyltransferase 5)
- DAZ2 (deleted in azoospermia 2)
- DAZ1 (deleted in azoospermia 1)
- DAZ4 (deleted in azoospermia 4)
- DAZ3 (deleted in azoospermia 3)
- NR3C2 (nuclear receptor subfamily 3 group C member 2)
- DAZL (deleted in azoospermia like)
- ZNF70 (zinc finger protein 70)
- CSTPP1 (centriolar satellite-associated tubulin polyglutamylase complex regulator 1)
- LRRC59 (leucine rich repeat containing 59)
- ZNRF2 (zinc and ring finger 2)
- ZNF706 (zinc finger protein 706)
- VTA1 (vesicle trafficking 1)
- DLGAP4 (DLG associated protein 4)
- SPATS2L (spermatogenesis associated serine rich 2 like)
- DDX5 (DEAD-box helicase 5)
- DYRK1A (dual specificity tyrosine phosphorylation regulated kinase 1A)
- WLS (Wnt ligand secretion mediator)
- ZNF280C (zinc finger protein 280C)
- MAPK1 (mitogen-activated protein kinase 1)
- NECAB1 (N-terminal EF-hand calcium binding protein 1)
- CDC40 (cell division cycle 40)
- SOX6 (SRY-box transcription factor 6)
- LENG9 (leukocyte receptor cluster member 9)
- AFAP1 (actin filament associated protein 1)
- TBL1XR1 (TBL1X/Y related 1)
- CBL (Cbl proto-oncogene)
- LHX1 (LIM homeobox 1)
- RIOX2 (ribosomal oxygenase 2)
- RIT1 (Ras like without CAAX 1)
- RBM4 (RNA binding motif protein 4)
- EPHA7 (EPH receptor A7)
- DACT1 (dishevelled binding antagonist of beta catenin 1)
- CHP1 (calcineurin like EF-hand protein 1)
- ZNF385A (zinc finger protein 385A)
- APPBP2 (amyloid beta precursor protein binding protein 2)
- IQSEC1 (IQ motif and Sec7 domain ArfGEF 1)
- SLC30A8 (solute carrier family 30 member 8)
- UBE2W (ubiquitin conjugating enzyme E2 W)
- NFX1 (nuclear transcription factor, X-box binding 1)
- ZNF319 (zinc finger protein 319)
- ONECUT1 (one cut homeobox 1)
- STIM1 (stromal interaction molecule 1)
- TBKBP1 (TBK1 binding protein 1)
- CCND2 (cyclin D2)
- PHF21A (PHD finger protein 21A)
- USP9Y (ubiquitin specific peptidase 9 Y-linked)
- UBFD1 (ubiquitin family domain containing 1)
- VPS13B (vacuolar protein sorting 13 homolog B)
- GRSF1 (G-rich RNA sequence binding factor 1)
- RBBP5 (RB binding protein 5, histone lysine methyltransferase complex subunit)
- RAB3GAP2 (RAB3 GTPase activating non-catalytic protein subunit 2)
- BTG1 (BTG anti-proliferation factor 1)
- SASH1 (SAM and SH3 domain containing 1)
- TMX3 (thioredoxin related transmembrane protein 3)
- EIF2S1 (eukaryotic translation initiation factor 2 subunit alpha)
- RTKN2 (rhotekin 2)
- ESRP2 (epithelial splicing regulatory protein 2)
- NSFL1C (NSFL1 cofactor)
- RAP1B (RAP1B, member of RAS oncogene family)
- DACH1 (dachshund family transcription factor 1)
- TAFA5 (TAFA chemokine like family member 5)
- BEND4 (BEN domain containing 4)
- LBX2 (ladybird homeobox 2)
- GABRE (gamma-aminobutyric acid type A receptor subunit epsilon)
- EN2 (engrailed homeobox 2)
- ATRX (ATRX chromatin remodeler)
- ADD2 (adducin 2)
- CUEDC1 (CUE domain containing 1)
- STK4 (serine/threonine kinase 4)
- STAG3L4 (STAG3 cohesin complex component like 4 (pseudogene))
- WNT10A (Wnt family member 10A)
- RBMS3 (RNA binding motif single stranded interacting protein 3)
- RANBP10 (RAN binding protein 10)
- MOBP (myelin associated oligodendrocyte basic protein)
- RAB2A (RAB2A, member RAS oncogene family)
- CUX2 (cut like homeobox 2)
- HES7 (hes family bHLH transcription factor 7)
- ANKRD28 (ankyrin repeat domain 28)
- MEF2D (myocyte enhancer factor 2D)
- PHOX2B (paired like homeobox 2B)
- KLF3 (KLF transcription factor 3)
- RBM14 (RNA binding motif protein 14)
- NOS1AP (nitric oxide synthase 1 adaptor protein)
- SPTB (spectrin beta, erythrocytic)
- CACNA1E (calcium voltage-gated channel subunit alpha1 E)
- GNAI2 (G protein subunit alpha i2)
- CREBZF (CREB/ATF bZIP transcription factor)
- BAHD1 (bromo adjacent homology domain containing 1)
- NUFIP2 (nuclear FMR1 interacting protein 2)
- GRB2 (growth factor receptor bound protein 2)
- NLN (neurolysin)
- RNF41 (ring finger protein 41)
- FZD5 (frizzled class receptor 5)
- GNAT1 (G protein subunit alpha transducin 1)
- FNBP1 (formin binding protein 1)
- NXPE3 (neurexophilin and PC-esterase domain family member 3)
- SETD7 (SET domain containing 7, histone lysine methyltransferase)
- MTDH (metadherin)
- SLC24A2 (solute carrier family 24 member 2)
- VAPA (VAMP associated protein A)
- RIMBP2 (RIMS binding protein 2)
- KCNN3 (potassium calcium-activated channel subfamily N member 3)
- KIAA1549L (KIAA1549 like)
- VANGL1 (VANGL planar cell polarity protein 1)
- RC3H1 (ring finger and CCCH-type domains 1)
- LRP6 (LDL receptor related protein 6)
- CBX5 (chromobox 5)
- LDLRAD2 (low density lipoprotein receptor class A domain containing 2)
